PMC11852889-cancers-17-00575.nxml-Table_3-CLOCK_Genes_CLOCK
Homo sapiens, Harmonizome dataset Rummagene Transcription Factor Associations 2026

Study: PMC11852889
Set type: transcription factor
Association: gene-transcription factor associations from automated text-mining of biomedical literature
Measurement: association by text-mining

Genes (23):
- AANAT (aralkylamine N-acetyltransferase)
- BHLHE40 (basic helix-loop-helix family member e40)
- BMAL1 (basic helix-loop-helix ARNT like 1)
- BMAL2 (basic helix-loop-helix ARNT like 2)
- BTRC (beta-transducin repeat containing E3 ubiquitin protein ligase)
- CLOCK (clock circadian regulator)
- CRY1 (cryptochrome circadian regulator 1)
- CRY2 (cryptochrome circadian regulator 2)
- CSNK1D (casein kinase 1 delta)
- DBP (D-box binding PAR bZIP transcription factor)
- FBXL15 (F-box and leucine rich repeat protein 15)
- FBXL3 (F-box and leucine rich repeat protein 3)
- FBXW7 (F-box and WD repeat domain containing 7)
- KCNMA1 (potassium calcium-activated channel subfamily M alpha 1)
- NFIL3 (nuclear factor, interleukin 3 regulated)
- NPAS2 (neuronal PAS domain protein 2)
- NR1D2 (nuclear receptor subfamily 1 group D member 2)
- PER1 (period circadian regulator 1)
- PER2 (period circadian regulator 2)
- RORA (RAR related orphan receptor A)
- RORB (RAR related orphan receptor B)
- TIMELESS (timeless circadian regulator)
- USP2 (ubiquitin specific peptidase 2)
